Drug metabolism
Mus musculus, Enrichr library KEGG 2019 Mouse

Set type: genes taking part in a curated pathway
Resource: https://www.kegg.jp/

Genes (114):
- Gsto1 (glutathione S-transferase omega 1)
- Nme1 (NME/NM23 nucleoside diphosphate kinase 1)
- Maob (monoamine oxidase B)
- Fmo1 (flavin containing monooxygenase 1)
- Nat1 (N-acetyl transferase 1)
- Gstm7 (glutathione S-transferase, mu 7)
- Fmo6 (flavin containing monooxygenase 6)
- Gstm3 (glutathione S-transferase, mu 3)
- Itpa (inosine triphosphatase (nucleoside triphosphate pyrophosphatase))
- Tk2 (thymidine kinase 2, mitochondrial)
- Gsta3 (glutathione S-transferase, alpha 3)
- Gsta1 (glutathione S-transferase, alpha 1 (Ya))
- Dpyd (dihydropyrimidine dehydrogenase)
- Aox3 (aldehyde oxidase 3)
- Fmo4 (flavin containing monooxygenase 4)
- Gmps (guanine monophosphate synthetase)
- Ugt2b34 (UDP glucuronosyltransferase 2 family, polypeptide B34)
- Cyp1a2 (cytochrome P450, family 1, subfamily a, polypeptide 2)
- Uck1 (uridine-cytidine kinase 1)
- Nat2 (N-acetyltransferase 2 (arylamine N-acetyltransferase))
- Gstm2 (glutathione S-transferase, mu 2)
- Adh1 (alcohol dehydrogenase 1 (class I))
- Ugt1a7c (UDP glucuronosyltransferase 1 family, polypeptide A7C)
- Tk1 (thymidine kinase 1)
- Cda (cytidine deaminase)
- Tpmt (thiopurine methyltransferase)
- Ces1e (carboxylesterase 1E)
- Ugt2a3 (UDP glucuronosyltransferase 2 family, polypeptide A3)
- Aox4 (aldehyde oxidase 4)
- Ces2c (carboxylesterase 2C)
- Gstt3 (glutathione S-transferase, theta 3)
- Upp1 (uridine phosphorylase 1)
- Gstt2 (glutathione S-transferase, theta 2)
- Rrm2b (ribonucleotide reductase M2 B (TP53 inducible))
- Gstt4 (glutathione S-transferase, theta 4)
- Upp2 (uridine phosphorylase 2)
- Fmo5 (flavin containing monooxygenase 5)
- Aldh3b1 (aldehyde dehydrogenase 3 family, member B1)
- Ugt2a1 (UDP glucuronosyltransferase 2 family, polypeptide A1)
- Aldh3b3 (aldehyde dehydrogenase 3 family, member B3)
- Maoa (monoamine oxidase A)
- Mgst3 (microsomal glutathione S-transferase 3)
- Hprt1 (hypoxanthine phosphoribosyltransferase 1)
- Dut (deoxyuridine triphosphatase)
- Gsto2 (glutathione S-transferase omega 2)
- Hpgds (hematopoietic prostaglandin D synthase)
- Fmo13 (flavin containing monooxygenase 13)
- Gstk1 (glutathione S-transferase kappa 1)
- Aldh1a3 (aldehyde dehydrogenase family 1, subfamily A3)
- Ugt2b38 (UDP glucuronosyltransferase 2 family, polypeptide B38)
- Ces2e (carboxylesterase 2E)
- Ugt2b5 (UDP glucuronosyltransferase 2 family, polypeptide B5)
- Gstm5 (glutathione S-transferase, mu 5)
- Mpo (myeloperoxidase)
- Aox1 (aldehyde oxidase 1)
- Uckl1 (uridine-cytidine kinase 1-like 1)
- Gstm1 (glutathione S-transferase, mu 1)
- Nme4 (NME/NM23 nucleoside diphosphate kinase 4)
- Cmpk1 (cytidine/uridine monophosphate kinase 1)
- Rrm2 (ribonucleotide reductase M2)
- Ces2b (carboxyesterase 2B)
- Fmo3 (flavin containing monooxygenase 3)
- Gm4847 (predicted gene 4847)
- Adh5 (alcohol dehydrogenase 5 (class III), chi polypeptide)
- Aox2 (aldehyde oxidase 2)
- Fmo2 (flavin containing monooxygenase 2)
- Nme3 (NME/NM23 nucleoside diphosphate kinase 3)
- Ces2g (carboxylesterase 2G)
- Ces2h (carboxylesterase 2H)
- Xdh (xanthine dehydrogenase)
- Cyp2e1 (cytochrome P450, family 2, subfamily e, polypeptide 1)
- Ugt1a1 (UDP glucuronosyltransferase 1 family, polypeptide A1)
- Gstp2 (glutathione S-transferase, pi 2)
- Ugt1a5 (UDP glucuronosyltransferase 1 family, polypeptide A5)
- Aldh3b2 (aldehyde dehydrogenase 3 family, member B2)
- Upb1 (ureidopropionase, beta)
- Dpys (dihydropyrimidinase)
- Gsta2 (glutathione S-transferase, alpha 2 (Yc2))
- Ugt1a6b (UDP glucuronosyltransferase 1 family, polypeptide A6B)
- Ugt1a10 (UDP glycosyltransferase 1 family, polypeptide A10)
- Adh7 (alcohol dehydrogenase 7 (class IV), mu or sigma polypeptide)
- Nme2 (NME/NM23 nucleoside diphosphate kinase 2)
- Gstt1 (glutathione S-transferase, theta 1)
- Gsta4 (glutathione S-transferase, alpha 4)
- Adh4 (alcohol dehydrogenase 4 (class II), pi polypeptide)
- Impdh1 (inosine monophosphate dehydrogenase 1)
- Tymp (thymidine phosphorylase)
- Impdh2 (inosine monophosphate dehydrogenase 2)
- Gstp1 (glutathione S-transferase, pi 1)
- Ugt2b1 (UDP glucuronosyltransferase 2 family, polypeptide B1)
- Ces2a (carboxylesterase 2A)
- Gusb (glucuronidase, beta)
- Nat3 (N-acetyltransferase 3)
- Ces1f (carboxylesterase 1F)
- Gstm4 (glutathione S-transferase, mu 4)
- Mgst2 (microsomal glutathione S-transferase 2)
- Aldh3a1 (aldehyde dehydrogenase family 3, subfamily A1)
- Ugt1a2 (UDP glucuronosyltransferase 1 family, polypeptide A2)
- Umps (uridine monophosphate synthetase)
- Uck2 (uridine-cytidine kinase 2)
- Rrm1 (ribonucleotide reductase M1)
- Ugt2a2 (UDP glucuronosyltransferase 2 family, polypeptide A2)
- Ugt2b36 (UDP glucuronosyltransferase 2 family, polypeptide B36)
- Ugt1a9 (UDP glucuronosyltransferase 1 family, polypeptide A9)
- Fmo9 (flavin containing monooxygenase 9)
- Nme6 (NME/NM23 nucleoside diphosphate kinase 6)
- Ugt1a6a (UDP glucuronosyltransferase 1 family, polypeptide A6A)
- Ugt2b37 (UDP glucuronosyltransferase 2 family, polypeptide B37)
- Ugt2b35 (UDP glucuronosyltransferase 2 family, polypeptide B35)
- Ces1d (carboxylesterase 1D)
- Ces1c (carboxylesterase 1C)
- Nme7 (NME/NM23 family member 7)
- Mgst1 (microsomal glutathione S-transferase 1)
- Gstm6 (glutathione S-transferase, mu 6)
